microRNA set: TMEM194A
Species: Homo sapiens
Database: miEAA, NPInter mature

microRNAs (10):
- hsa-miR-130b-3p
- hsa-miR-155-3p
- hsa-miR-196a-3p
- hsa-miR-196b-3p
- hsa-miR-4458
- hsa-miR-4500
- hsa-miR-767-3p
- hsa-miR-92a-1-5p
- hsa-miR-93-3p
- hsa-miR-98-5p
